# hydroxypyruvate reductase (NADPH) activity

Organism: Saccharomyces cerevisiae S288C
Source: Gene Ontology annotations
Aspect: molecular function
Evidence codes: EXP inferred from experiment; IEA electronic annotation

Catalysis of the reaction: (R)-glycerate + NADP+ = 3-hydroxypyruvate + NADPH + H+.

Genes annotated directly (1):
- GOR1 (glyoxylate reductase): enables, EXP PMID:17173333; IEA

Identifier: GO:0120509
Parent terms: is a hydroxypyruvate reductase [NAD(P)H] activity
